Organism: Drosophila melanogaster
Source: Alliance of Genome Resources disease annotations
Evidence codes: IEA electronic annotation

Associated genes (3):
- Prosbeta5 (Proteasome beta5 subunit): implicated via orthology, IEA based on PRE2 (Sce), PSMB8 (Hsa)
- Prosbeta5R2 (Proteasome beta5 subunit-related 2): implicated via orthology, IEA based on PRE2 (Sce)
- Prosbeta5R1 (Proteasome beta5 subunit-related 1): implicated via orthology, IEA based on PRE2 (Sce), PSMB8 (Hsa)

Disease: proteasome-associated autoinflammatory syndrome 1
A proteasome-associated autoinflammatory syndrome that is characterized by early childhood onset of annular erythematous plaques on the face and extremities with subsequent development of partial lipodystrophy and laboratory evidence of immune dysregulation and that has material basis in homozygous or compound heterozygous mutation in the PSMB8 gene on chromosome 6p21. Digenic forms of PRAAS1 can be caused by heterozygous mutation in the PSMB8 gene and heterozygous mutation in either the PSMA3 gene on chromosome 14q23 or in the PSMB4 on chromosome 1q21.
Identifier: DOID:0050553
Synonyms: ALDD; autoinflammation, lipodystrophy, and dermatosis syndrome; CANDLE; chronic atypical neutrophilic dermatosis with lipodystrophy and elevated temperature syndrome; JMP syndrome; joint contractures, muscular atrophy, microcytic anemia, and panniculitis-induced lipodystrophy
Parent terms: is a autosomal recessive disease; is a proteasome-associated autoinflammatory syndrome; is a digenic disease
